SET domain
Saccharomyces cerevisiae, YeastEnrichr library InterPro Domains 2019

Set type: genes whose proteins contain a domain or belong to a family

Genes (12):
- SET6 (Set6p)
- SET3 (histone-binding protein SET3)
- RKM1 (protein-lysine N-methyltransferase)
- SET5 (S-adenosylmethionine-dependent methyltransferase)
- RKM2 (protein-lysine N-methyltransferase)
- EFM1 (protein-lysine N-methyltransferase)
- SET2 (histone methyltransferase SET2)
- SET1 (histone methyltransferase SET1)
- RKM4 (ribosomal lysine N-methyltransferase)
- RKM3 (protein-lysine N-methyltransferase)
- CTM1 (cytochrome c lysine N-methyltransferase)
- SET4 (Set4p)
